# VSIG8

Organism: Homo sapiens
Source: Enrichr library BioPlex 2017
Set type: proteins that physically interact with the named protein or belong to its complex
Resource: http://bioplex.hms.harvard.edu/

Genes (37):
- APIP (APAF1 interacting protein)
- CABCOCO1 (ciliary associated calcium binding coiled-coil 1)
- COASY (Coenzyme A synthase)
- CPLX3 (complexin 3)
- DOCK4 (dedicator of cytokinesis 4)
- DOLPP1 (dolichyldiphosphatase 1)
- FBXL4 (F-box and leucine rich repeat protein 4)
- FOXP2 (forkhead box P2)
- GDF5 (growth differentiation factor 5)
- GK (glycerol kinase)
- GRHL3 (grainyhead like transcription factor 3)
- HSPA2 (heat shock protein family A (Hsp70) member 2)
- HSPA5 (heat shock protein family A (Hsp70) member 5)
- HSPA8 (heat shock protein family A (Hsp70) member 8)
- IL31RA (interleukin 31 receptor A)
- INA (internexin neuronal intermediate filament protein alpha)
- IRAK4 (interleukin 1 receptor associated kinase 4)
- KIF3A (kinesin family member 3A)
- LACC1 (laccase domain multifunctional purine nucleosidase 1)
- MRPL38 (mitochondrial ribosomal protein L38)
- OR51E2 (olfactory receptor family 51 subfamily E member 2)
- PMM1 (phosphomannomutase 1)
- PTPN9 (protein tyrosine phosphatase non-receptor type 9)
- PYHIN1 (pyrin and HIN domain family member 1)
- RAB11B (RAB11B, member RAS oncogene family)
- RAB40AL (RAB40A like)
- RPN2 (ribophorin II)
- SEMG2 (semenogelin 2)
- SGO2 (shugoshin 2)
- SLC5A5 (solute carrier family 5 member 5)
- SMAD9 (SMAD family member 9)
- TEX35 (testis expressed 35)
- TFG (trafficking from ER to golgi regulator)
- THSD4 (thrombospondin type 1 domain containing 4)
- TKTL1 (transketolase like 1)
- VTI1B (vesicle transport through interaction with t-SNAREs 1B)
- ZMAT4 (zinc finger matrin-type 4)
